Organism: Rattus norvegicus
Source: Rat Genome Database disease ontology annotations
Evidence codes: IAGP association of genotype and phenotype; IDA direct assay; IEP expression pattern; IMP mutant phenotype; ISO sequence orthology; ISS sequence or structural similarity

Genes annotated directly (189):
- Abca1 (ATP binding cassette subfamily A member 1): ISO from CTD PMID:19878707 | ameliorates, IEP PMID:19878707
- Abcb1a (ATP binding cassette subfamily B member 1A): IEP PMID:17135344
- Abcb1b: IDA PMID:17135344
- Abcc2 (ATP binding cassette subfamily C member 2): IDA PMID:17135344
- Abcc3: IEP PMID:17135344
- Abcg1 (ATP binding cassette subfamily G member 1): IEP PMID:19878707; ISO from CTD PMID:19878707
- Acat1: IEP PMID:19878707; ISO from CTD PMID:19878707
- Ace: ISO from CTD PMID:10099885; ISO from GAD PMID:15118671; ISO PMID:20149750 | susceptibility, ISO PMID:16385653 | treatment, IMP PMID:14586729
- Adipoq: IEP PMID:24028144; ISO from CTD PMID:19539174
- Adipor1: IEP PMID:24028144; ISO from CTD PMID:19539174
- Adipor2: IEP PMID:24028144
- Adrb2: ISO PMID:9730702
- Ager: ISO PMID:21822023
- Agt: ISO from GAD PMID:15118671
- Agtr2: ISO PMID:19212419; ISO PMID:20149750
- Alb: ISO from CTD PMID:11938814 | disease progression, ISO PMID:11849406
- Apoa1: ISO PMID:18079481; ISO PMID:22515595 | treatment, ISO PMID:20488818
- Apoc2: ISO PMID:8139482
- Apoc3: ISO PMID:10822722; ISO PMID:8139482
- Apoe: ISO PMID:21332332; ISO PMID:21705678
- Arg2: IEP PMID:16809898
- Bcl2: treatment, IDA PMID:20424483
- Bdkrb1: ISO PMID:10604543 | resistance, ISO PMID:9555662
- Becn1: IEP PMID:24090408
- Bglap: IEP PMID:17365904; ISO PMID:20845051
- Bnip3: IEP PMID:24090408
- C6: severity, IAGP PMID:11912252
- Casr (calcium-sensing receptor): ISO PMID:17537980
- Cat: IEP PMID:20007347; ISO from CTD PMID:16518626
- Cbr1: ISO from CTD PMID:26282591
- Ccl2: IEP PMID:12080327; ISO from CTD PMID:19420110 | susceptibility, ISO PMID:17982227 | treatment, IDA PMID:18797164
- Ccl3: ISO PMID:22613545
- Ccl5: IEP PMID:19535570
- Ccr1: ISO PMID:22916017
- Ccr5: IEP PMID:19535570
- Cd2ap: ISS from MouseDO
- Cd40: severity, ISO PMID:20846521 | treatment, ISO PMID:12941150
- Cd40lg (CD40 ligand): ISO PMID:19019166
- Cd46: ISO from ClinVar PMID:25741868
- Cd68: ISO from CTD PMID:19539174
- Cfb (complement factor B): ISO PMID:17522263 | severity, ISO PMID:1837062
- Cfi: ISO from ClinVar PMID:24036952
- Chga: ISO PMID:18235090; ISO PMID:20730520
- Col1a1 (collagen type I alpha 1 chain): ISO PMID:25782334
- Col3a1: ISO PMID:19424605
- Col4a3: ISO PMID:19357112
- Col4a4 (collagen type IV alpha 4 chain): ISO from ClinVar PMID:12028435; ISO PMID:19357112
- Col4a5: ISO from ClinVar PMID:12028435
- Coq8b: ISO from ClinVar PMID:17576681
- Cpt1a: IEP PMID:19878707; ISO from CTD PMID:19878707
- Crb2: ISO from ClinVar PMID:25557779
- Crp: ISO from CTD PMID:19539174 | disease progression, ISO PMID:22865783
- Csf1 (colony stimulating factor 1): ISO PMID:11340249
- Ctla4: ISO PMID:15708894
- Ctns: ISO from ClinVar PMID:12204010
- Cxcr1: ISO PMID:20649681
- Cxcr2: ISO PMID:23615182
- Cyba: IEP PMID:19420110; ISO from CTD PMID:19420110
- Cybb: IEP PMID:15550752; ISO from CTD PMID:19420110
- Cyp1a1: IEP PMID:12039987; ISO PMID:23619522
- Cyp2b3: ISO from CTD PMID:15248218
- Cyp2c11: IEP PMID:11158222; IEP PMID:8531418
- Cyp2c6 (cytochrome P450, family 2, subfamily C, polypeptide 6): ISO from CTD PMID:15248218
- Cyp2c79: ISO PMID:18769365
- Cyp3a2: IEP PMID:12039987
- Ddc: IEP PMID:19167406
- Dgke: ISO from ClinVar PMID:23274426
- Drd1: treatment, IDA PMID:18402547
- Drd2: ISO PMID:18366720
- Edn1: IEP PMID:8441230
- Enpp1: ISO PMID:18184924
- Ephx2: disease progression, ISO PMID:20694143
- Epo: ISO from CTD PMID:16707910
- Epor: IEP PMID:27468524
- F2 (coagulation factor II, thrombin): treatment, IDA PMID:22473220
- F5: ISO PMID:19520684
- Fabp1 (fatty acid binding protein 1): ISO from CTD PMID:19878707 | ameliorates, IEP PMID:19878707
- Fabp2: ISO PMID:16249461
- Fasn: ISO from CTD PMID:19878707
- Fcgr2b: ISO PMID:15266033
- Fgb: treatment, ISO PMID:19352213
- Fn1: ISO PMID:6665521
- Gata3: ISO from ClinVar PMID:25741868; ISO from CTD PMID:26970513
- Gatm: ISO from ClinVar PMID:25741868
- Gckr: ISO PMID:21980298
- Ghrl: ISO PMID:18809976
- Glis2 (GLIS family zinc finger 2): ISO from ClinVar
- Glo1: severity, ISO PMID:20185929
- Gsr: ISO PMID:20181004; ISO PMID:6463365
- Gstm1: ISO PMID:24339523
- Gstt1: susceptibility, ISO PMID:15492856
- Gtpbp4: IDA PMID:11316846
- Guca2b: ISO from CTD PMID:15780094
- Hamp: IEP PMID:20631677; ISO from CTD PMID:16929540; ISO PMID:19212416
- Hbegf: ISO from CTD PMID:21937979
- Hmgcr: IEP PMID:19878707; IMP PMID:21119529; ISO from CTD PMID:19878707
- Hmox1: ISO from CTD PMID:22622455
- Icam1: IEP PMID:20820841
- Igf1: ISO from CTD PMID:10198369
- Il1a: ISO PMID:12631337; ISO PMID:12837270
- Il1b: IDA PMID:22031851; IEP PMID:20199183
- Il1rn: ISO PMID:12837270; ISO PMID:16556139; ISO PMID:20551628 | disease progression, ISO PMID:17224277 | susceptibility, ISO PMID:16766392
- Il20: IEP PMID:18639518
- Il6: ISO from CTD PMID:19539174
- Insig2: IEP PMID:19878707
- Invs: ISO from ClinVar PMID:25741868
- Iqcb1: ISO from ClinVar PMID:15723066
- Irs1: IDA PMID:22942179
- Itga8: ISO PMID:18277079
- Itgb3: ISO PMID:19368146
- Keap1: IEP PMID:20007347
- Kl: IEP PMID:9731228; ISO PMID:11162628
- Klk1: ISO PMID:11849458
- Lcat: IDA PMID:15280162
- Lcn2: onset, ISO PMID:22542304
- Lep: ISO PMID:9294834
- Lipc: IDA PMID:8636395
- Lmx1b: ISO from ClinVar
- Lpin1: IEP PMID:14718385
- Lpl (lipoprotein lipase): IEP PMID:22009636
- Lrp2: IEP PMID:15266031
- Mbl2: ISO PMID:16801331
- Mlxipl: ISO from CTD PMID:19878707 | ameliorates, IEP PMID:19878707
- Mmp1 (matrix metallopeptidase 1): severity, ISO PMID:19221176
- Mmp10: ISO PMID:19886850
- Mmp2: ISO PMID:19886850
- Mmp3: severity, ISO PMID:19221176
- Mpo: disease progression, ISO PMID:20638167
- Msc: susceptibility, ISO PMID:19929986
- Msr1: ISO from CTD PMID:19878707
- Mthfr: ISO PMID:25664255 | severity, ISO PMID:14737040 | susceptibility, ISO PMID:17899317; ISO PMID:19520684
- Mtor: treatment, IMP PMID:22427849
- Myh9: ISO from CTD PMID:18794854; ISO PMID:18794854; ISO PMID:19177153; 3 more
- Nat2 (N-acetyltransferase 2): IEP PMID:20007296
- Ncf1: ISO from CTD PMID:19420110
- Nfkb1: ISO from CTD PMID:19420110
- Ngf: ISO from CTD PMID:24244623 | treatment, ISO PMID:19169037
- Nherf1: ISO from ClinVar PMID:25741868
- Nos1: IEP PMID:17200156 | treatment, IDA PMID:23185775
- Nos3: IEP PMID:18089446 | susceptibility, ISO PMID:12701818
- Nox4: ISO from CTD PMID:19420110
- Nphs1: disease progression, IEP PMID:19389856
- Nppb: ISO PMID:7606877
- Nppc: ISO PMID:8117275; ISO PMID:8743538
- Nr3c1: IEP PMID:18591458
- Ocrl: ISO from ClinVar PMID:19390221
- Olr1: IEP PMID:12661921
- Pax2: ISO from CTD PMID:16631587
- Pgf: IEP PMID:16543713
- Pkd1: ISO from ClinVar PMID:11115377
- Pkhd1: ISO from ClinVar PMID:16133180
- Pla2g7: ISO PMID:16421163
- Plau: IEP PMID:15506291; ISO PMID:19926968 | severity, ISO PMID:22683425 | treatment, ISO PMID:17869326
- Plaur: ISO PMID:19926968
- Poc1a: ISO from ClinVar PMID:25741868
- Postn: IEP PMID:22167593
- Ppara: ISO from CTD PMID:19878707
- Pparg: disease progression, ISO PMID:18467141
- Ptgs1: ISO from CTD PMID:19420110
- Ptgs2: ISO from CTD PMID:19420110
- Pth: IEP PMID:23548814 | severity, ISO PMID:23243213
- Rela: IEP PMID:18077597; ISO from CTD PMID:19420110
- Retn: ISO from CTD PMID:19539174 | severity, ISO PMID:22421264
- Rnls: ISO PMID:15841207
- Scaf1: IEP PMID:19878707
- Scap: multiple interactions, IEP PMID:19878707
- Scarb1: ISO from CTD PMID:19878707 | ameliorates, IEP PMID:19878707
- Serpine1: ISO from CTD PMID:19420110 | treatment, IDA PMID:26903149
- Slc22a2: IEP PMID:12110012; IEP PMID:23280877
- Slc34a1: IEP PMID:15452708
- Slc9a5: resistance, ISO PMID:10642288
- Soat2: IDA PMID:12217884
- Srebf1: ISO from CTD PMID:19878707
- Srebf2: IEP PMID:16814791; ISO from CTD PMID:19878707
- Tbx21: ISO from CTD PMID:26970513
- Tgfb1: IEP PMID:10919844; ISO from CTD PMID:19420110
- Thbd: ISO PMID:21873362; ISO PMID:22129968
- Tlr2: ISO PMID:20729266
- Tlr4: ISO PMID:20729266
- Tmem67 (transmembrane protein 67): ISO from ClinVar PMID:25741868
- Tnf: ISO from CTD PMID:19539174; ISO PMID:22266663
- Tnfrsf11b: severity, ISO PMID:21479768
- Tnfrsf1a: ISO PMID:22266663
- Tnfrsf1b: ISO PMID:22266663
- Ucp2: ISO PMID:18242170 | susceptibility, ISO PMID:19406964
- Umod (uromodulin): ISO from ClinVar PMID:12414825
- Vwf: ISO PMID:22091998 | disease progression, ISO PMID:22189209 | treatment, ISO PMID:21378155
- Wt1: ISO from ClinVar PMID:15665984
- Zmiz1: susceptibility, ISO PMID:19929986

Shown not to apply (6):
- Bdkrb1 : no association, ISO PMID:10809796
- Il1a : no association, ISO PMID:20551628
- Il1b : no association, ISO PMID:20551628
- Mmp1 : no association, ISO PMID:22401717
- Mthfr : no association, ISO PMID:19520069
- Sell (selectin L): no association, ISO PMID:22119815

Disease: end stage renal disease
A chronic kidney disease is characterized by non-functioning kidneys, as the final stage in chronic kidney disease.
Identifier: DOID:783
Synonyms: chronic kidney failure; end stage kidney disease; end stage renal failure; ESRD; STAGE 5 CHRONIC KIDNEY DISEASE
Parent terms: is a chronic kidney disease
Child terms with annotated genes: Frasier syndrome (1)
